Organism: Mus musculus
Source: miEAA, miRPathDB GO Biological process mature

microRNAs (1):
- mmu-miR-16-5p

microRNA set: regulation of macroautophagy
